# ZNF662 (zinc finger protein 662)

Organism: Homo sapiens
Source: ChEA3 tissue library, other lower GI
Content: genes co-expressed with the factor in samples of this tissue

Co-expressed genes (300):
CEP70 RAD54B SLF2 KLF8 AKAP19 KATNBL1 SMAD9 IGSF11 RSRP1 POC1B ZNF626 CHORDC1 LONRF1 BMPR1B NEBL ZNF37BP MPZL2 AMD1 NAALAD2 ADAM22 ZNF572 SPRY3 RUFY2 THOC1 WDR35
PAN3 DPY19L2P1 PPM1L NEK1 ARFIP1 ZNF737 SFPQ LONRF3 RP11-597D13.7 AC006116.13 DYNC2LI1 ZNF253 AC007000.10 CTD-2062A1.2 DPY19L2 ZNF443 ARHGAP20 MYSM1 SPIN3 CBR4 ZMYM5 BNIP3P17 BNIP3L ALG10B PPP4R2
MSANTD2 TAS2R20 PLEKHH2 ZKSCAN1 CLK4 EHF ZNF83 DMTF1 AACSP1 DDX17 PDE6C TRIM33 UBN2 KRR1P1 PPWD1 SLAIN1 POLI CARF ZNF680 CDH12P2 TRMT13 TIA1 BTAF1 PAPOLA RXFP1
SOX5 EFCAB7 TRAPPC6B ZMYM2 PCMTD1 ZNF84 CNTN3 RBAK ZNF107 MTX3 KBTBD3 FNBP4 CEP95 AL354822.1 ZNF510 RPSAP72 XPO1 RP11-995C19.2 ZNF248 GPR180 GOLGA8J TASOR TTC14 FSBP RP3-382I10.7
GTF2H2C_2 KCNG3 LYPLA1 SH3YL1 FAM169A SLC25A27 N4BP2L2 SECISBP2L ASB4 LMBR1 IFT80 CTD-2331H12.5 FGFR1OP2 FAM120C GABRP WDSUB1 RP11-192M23.1 PIKFYVE B3GALNT1 SF3B1 FSD1L SLC35B3 ZPBP2 THNSL1 PMS1
ZBTB1 GOPC ZNF117 TP53INP1 PARPBP IKZF2 CEP85L FAM199X CTD-2623N2.3 FBXO28 GSAP NRG4 ZNF597 ZNF217 CLK1 SNAPC3 NUDT13 ANGEL2 DHX36 SEPTIN14 GFM2 NR2C1 GGNBP1 TDRD6 TCAIM
ZNF493 LARP4 BCLAF1 MARK1 ZNF667 ZNF624 DCAF17 NKTR FNBP1L ALG13 OR1H1P ZNF441 ZMYM1 MFN1 ATP2C1 ATOSA CHIC1 ZFYVE16 ZNF709 CERT1 MTR FAM185BP OXR1 IQCB1 ZNF326
GTF2A1 TUBE1 MFAP3L TRIM23 CEP68 ANAPC4 SERINC5 ZBED8 ZBTB10 TMEM260 XPR1 TIGD7 DIMT1 PCNP AIRE MTCYBP14 ZNF24 INSL4 ABCA12 BCKDHB CLHC1 FAM76B LECT2 THUMPD1 SLC16A1
GJB6 MBTD1 MPPED2 SPDYA MAP4K5 RP11-474D14.2 CPSF6 ACSS3 ZFP28 PIGN PRKAA2 MON2 AGK AASDHPPT CREBZF TMEM123 TLCD4-RWDD3 SRSF6 SMARCAD1 BNIP3P26 OXCT1 BNIP3P39 TAS2R6P SNRPGP4 RP1-224A6.8
PCDHB12 RP11-522B15.6 RFX3 GOLGA8N ZNF146 CERKL ETAA1 ZNF182 EMC2 CMYA5 RP11-798G7.4 ZNF41 NPHP3 GORAB RP11-219A15.1 TEX35 COPS2 GOLT1B WDR5B RUFY3 ZRANB2 FBXO4 ANKRD61 HP1BP3 SLC66A3
ZDHHC17 HIBCH ALCAM AC026348.1 PTPN4 VNN3P SYCP2 PABPC4L AC008914.1 ZNF230 SCAF11 SMC6 HOOK3 RIC8B CATSPERE CCDC82 DELEC1 CEP44 CEP43 MIOS SMC5 RBM26 EPS15 SLC25A36 MTMR7
ZNF736 ALG6 PCMTD2 GPCPD1 CTC-493P15.2 TDRP PTAR1 RAB6C-AS1 ZNF93 ZNF436 RP11-526D8.11 SLC25A40 ZNF780B KANSL1L RP11-797H7.1 RC3H2 OR11A1 TAS2R14 CD24 SRSF10 RANBP6 PGBD2 UBA5 USP53 HACE1
